Gene list: femur
Species: Homo sapiens
Database: Harmonizome dataset TISSUES Text-mining Tissue Protein Expression Evidence Scores
Description: The bone that extends from the pelvis to the knee, being the longest and largest bone in the body; its head articulates with the acetabulum of the hip bone, and distally, the femur, along with the patella and tibia, forms the knee joint. (BRENDA Tissue and Enzyme Source Ontology, BTO_0001284)
Set type: tissue
Association: protein-tissue associations from automated text-mining of biomedical literature
Measurement: association by text-mining

Genes (346):
BGLAP, PTH, ALPL, ALPG, ALPP, TNFRSF11B, BMP2, IGF1, ACP3, NOTCH1, SOST, RUNX2, MGAM, CALCA, AMIGO2, TNFSF11, COL1A1, VDR, SPP1, SP7, COL1A2, CTSK, PTHLH, BMP7, LRP5,
CSN1S1, ESR1, LEP, MSLNL, ALB, HYLS1, SHBG, ACAN, A1BG, IGFBP3, COL2A1, INS, CD34, CRP, HHAT, FGF23, XPNPEP1, FGFR3, DKK1, TGFB1, VEGFA, IBSP, NAA40, MMP13, BMP4,
PAPPA, IL6, PDXK, PHEX, SMUG1, TIMM10B, TSPO, ZNF384, ALAD, SHOX, PTGS2, NELL1, FGF2, LCORL, SOX9, IHH, ENPP4, GPRASP3, TNF, NFATC1, LCTL, SLC51A, ZNF410, RALA, SRMS,
FOS, MEPE, NCOA1, ESR2, SLC7A11, IGFBP5, TBCA, GH1, PPARG, CNOT8, TF, IL1B, SPCS3, AFP, BMP3, RTP3, TRUB1, ZNF28, MMP9, TRPV5, LAX1, MRPL49, GDF10, CYP27B1, HOXD11,
F2, SPARC, HLA-DMA, GET4, SPTA1, AR, DUS4L, ATP12A, ATP4A, SRCIN1, HBA2, UQCC1, GCM2, GOT1, NF1, CYP4V2, GOT2, PRRC2A, PRSS50, GOLGB1, MGP, INTS5, CRTAP, THY1, UBR5,
TIPARP, PAPPA2, CASR, ADAMTS4, BGN, DSC3, CALCR, TNNC1, SEC23IP, CD44, BCS1L, COMP, DAND5, OSCAR, F8, MMP3, ADAMTS3, NAA60, HBA1, CXCL12, PSMA7, HERC2, CTPS1, GLB1, FBXO42,
PPT1, IGFBP2, FN1, MATN3, PFN2, DEFB105B, SOD2, TNFRSF11A, PGRMC1, CYREN, GPX1, SERPINC1, HGD, MMP28, C1orf174, GPX5, ASRGL1, COL10A1, GPX4, S100G, TP53, CAT, F3, TGFB3, ARHGEF16,
ZNF71, MMP2, PCNA, NOG, GC, TRPV6, TWF1, H4C11, H4C9, H4C8, H4C4, H4C5, H4C14, H4C15, H4C3, H4C2, H4C1, H4C12, H4C6, SLC34A3, NOVA2, H4C13, H4C16, PIN1, CACNG4,
SLC17A5, EXT2, KIF17, PTH1R, MT1A, DCN, CA10, BRI3BP, AXIN2, FTH1, PTGER4, IGHA1, PPP2R5B, ANKRD37, TAC1, ZNF461, PRRX1, KHDRBS3, URB2, FAM3C, CATSPER4, SNX10, DYNC1I1, SIGLEC15, TIMP1,
SHOX2, GREM1, FAM120A, RABGAP1, HPS6, BMP5, NFAT5, COL9A1, ESM1, UBE2K, GPR22, EXT1, CKAP2, HIP1R, FABP4, DCPS, FTL, SATB2, WNT3A, OMD, GATA4, IL1A, FLNB, LRP6, POMC,
GHRH, ADAMTS17, PSMA2, BAMBI, MARS2, FAF2, TCF4, LEMD3, CLDN18, GPANK1, MPO, LXN, AKAP8L, SULT2A1, TES, ETV3, MIA3, HMGB1, COG5, CLCN7, GLS2, CANT1, BMP2K, B2M, NUDT9,
ANKLE1, GRIN2B, GJA1, UST, CXCR4, ALK, TPR, BMAL1, TOE1, GGH, ENPP1, BCAP29, ST7, LDLR, GREM2, ACP5, CAP1, MTBP, DLX5, FAT1, ELOVL2, LEPR, SP9, CCN6, AKT1,
CYCS, DMRTA1, MPL, GNA12, CCN2, PTPRC, NCDN, NAALADL1, IARS1, THEM4, AMELY, ENO2, MTX3, GAPDH, DNAJC16, SBDS, MMP1, IDH3G, SCUBE3, MPIG6B, AMELX, ANOS1, GHR, ATP2C1, ZDHHC17,
PTGES, PAPOLB, KCTD12, FGF4, FGFR2, JPT1, RXFP2, BMP1, IDH3A, NOTO, CD68, NGF, TNRC6A, NAV2, EWSR1, PSG1, ENOX2, CHI3L1, MAEA, EFNB2, CD79A
